Cell type: Regulatory Chondrocyte 2, knee
Species: Homo sapiens
Database: Human Reference Atlas ASCT+B tables
Located in: Articular Cartilage of femur
Organ: knee
References: https://doi.org/10.1136/ard-2022-223227

Gene markers (3):
MT1E, MT1G, MT1H
